# calcitonin family receptor signaling pathway

Organism: Homo sapiens
Source: Gene Ontology annotations
Aspect: biological process
Evidence codes: IDA direct assay; IEA electronic annotation

A G protein-coupled receptor signaling pathway initiated by an extracellular member of the calcitonin family (e.g. adrenomedullin, adrenomedullin 2 (intermedin), amylin, calcitonin and calcitonin gene-related peptides (CGRPs)) binding to its receptor on the surface of a target cell, and ending with the regulation of a downstream cellular process.

Genes annotated directly (5):
- ADM (adrenomedullin): involved in, IEA
- CALCA (calcitonin related polypeptide alpha): involved in, IDA PMID:35324283; IEA
- CALCB (calcitonin related polypeptide beta): involved in, IEA
- CALCR (calcitonin receptor): involved in, IDA PMID:35324283
- IAPP (islet amyloid polypeptide): involved in, IEA

Further genes annotated to more specific terms (7):
ADM2, ADM5, CALCRL, RAMP1, RAMP2, RAMP3, SCN11A

Identifier: GO:0097646
Synonyms: calcitonin family receptor signalling pathway
Parent terms: is a G protein-coupled receptor signaling pathway
Child terms with annotated genes: amylin receptor signaling pathway (6); calcitonin gene-related peptide receptor signaling pathway (6); adrenomedullin receptor signaling pathway (6)
